Organism: Nakaseomyces glabratus CBS 138
Source: Gene Ontology annotations
Aspect: molecular function
Evidence codes: IEA electronic annotation

Genes annotated directly (1):
- SER2: enables, IEA

GO term: L-phosphoserine phosphatase activity
Catalysis of the reaction: O-phospho-L-serine + H2O = L-serine + phosphate, on a free amino acid.
Identifier: GO:0036424
Parent terms: is a phosphatase activity
